EIF3FP1 (Homo sapiens): relations recorded in curated interaction databases

EIF3FP1 interacts with DDX39A (BioGRID) [PMID 32393512].